MP0005266 abnormal metabolism
Mus musculus, Enrichr library MGI Mammalian Phenotype Level 3

Set type: genes associated with a phenotype

Genes (437):
Prkaa2, Salpa2, Nt5e, Il9, Susp, Nat1, Ptger1, Rarg, Nf1, Cyb5a, Acadl, Mark2, Slc12a1, Gnai2, Apex1, Ednrb, Hspa1a, Nthl1, Gba1, Otc, Prop1, Tnfrsf21, Dio1, Gabpa, Map4k5, Gckr,
Fen1, Ncoa1, Pank1, Adcy5, Pon2, Atox1, Il4, Rad9a, Nr4a2, Adcy1, Lmf1, Vps54, Kit, Esr2, Ada, SKC12, Prdm9, Nherf1, Pomgnt1, Cpa3, Fxn, Lcat, Mgam, Pura, Psap,
Ikbkb, Cd38, Htas2, Nceh1, Stat3, Ncoa3, Cacna1s, Rel, Sco2, Tex12, Cdkn1b, Ptgs1, Igf1, Itgb6, Htas3, Dgkd, Vav2, Abcc2, Pltpq2, Smtnl1, Casp8, Pde10a, Brca2, Ip6k2, Mtf1,
Pltpq3, Irf1, Nr1h2, Agtr1a, Gnas, Ppp3r1, Vamp8, Parp1, Angptl3, Fh1, Bmal1, Surf1, Gadd45a, Slc35c1, Adora1, Mob1a, Pros1, Chm, Adrb1, Abca12, Ccs, Gper1, Pdyn, Pla2g4a, Omp,
Esr1, Nr3c1, Comt, P2ry2, Cyp2a5, Il20rb, Rptor, Bin1, Vav3, Htr2c, Ctsa, Ache, Mt1, Mmp9, Agtr2, Taldo1, Jak2, Arhgap1, Nat2, Smad5, Drd3, Ercc2, Ptger3, Nhej1, Ikbkg,
Slc47a1, Kmt5b, SKC10, Tgif1, Nmur1, Ppp1r3a, Ahr, Hif1a, Foxn1, Slco1b2, Mir144, Alkbh2, Pbx1, Exo1, Cops5, H2-Ab1, Tdp1, Hrh1, Mthfd1, Hif1an, Fto, Acss1, Bex1, Mdc1, Pltpq1,
Ppargc1b, Slc22a1, Scgb1a1, Xpa, Tnfp, Terc, Gpx3, Abca1, Gabra6, Abcb1b, Ncor1, Gnptab, Idua, Galc, Cav1, Aifm1, Ern1, Poll, Sirt1, Actn3, Ywhaq, Lep, Nppa, Lig4, Nqo1,
Gad1, Gstt1, SKC9, Cav2, Thra, Mpo, Afteq2, Cspg4, Npc1, Slc13a1, Lepr, Ace, Mtmr14, Mapk9, Il23r, Mterf2, Pzp2, Eif6, Myc, Ptf1a, Ttn, Pltpq4, Slc18a3, Lipe, Gpd1,
Upp1, Large1, Ass1, Lrrk2, Serpinb9, Pex7, Ephx2, Ak1, Per2, B4galt1, Mapk8, Plast1b, Abcc3, Sctr, Ifnar1, Drd1, Umod, Msh2, Prcp, Pomc, Rxrb, S100a10, Dbt, Abcb1a, Grpr,
Decr1, Clcn5, Gfra2, Ppp1r3c, Polk, Gzmb, Tex15, Pltiq1, Apc, Syne1, Aptx, Slc16a2, Tpo, Nqo2, Ogg1, Pde3b, Dll1, Hp, Col13a1, Vdr, Thrb, Adra1a, Atr, Trip13, Dkc1,
Nr1i3, Cd79a, Pon1, Slc18a2, Pisd, Mir143, Hlbsb1, Fabp7, Mre11a, Pxmp2, Parp2, Angptl4, Gpc3, Cdkn2a, Pde8a, Sptlc2, Ramp2, Med1, Epha1, Neu1, Prkca, Cyp1a2, Aldh2, Cdc7, Ercc8,
Foxa2, Htr6, Trp53, Chd2, Pah, Kmt5a, Camkk2, Pms2, Mchr1, Abcg1, Gba2, Ghsr, Pyy, Il10, Adk, Per1, Ncor2, Serpine1, Mdh1, Timp2, Fas, Tpmt, Adh7, Es3, Ercc6,
P2ry13, Mocs1, Reg2, Adcy8, Gsta4, Hck, Pask, Hspa1b, Adipor1, Pnpla8, Gdf3, AEC1, Nos3, Tilss3, Cdkn1a, Cyp11b2, Slc6a6, Xrcc4, H6pd, Pdc, Cat, Pcsk1, Cul4a, Gpx1, Ppme1,
Cyp2g1, Htas4, Ethe1, M6pr, Acadvl, Cyp2e1, Ate1, Kat5, Hsd11b1, Slc25a4, Mir451a, Lrp2, Ercc1, Pfkm, Nos2, Gapdh, Dhcr7, Abcb7, Nr1h3, Fadd, Alcw3, Des, Il6, Cyp1a1, Bcl3,
Clock, Abcg5, Cavin1, Baz1b, Map3k12, Exoc6, Gstm1, Ret, Brd2, Tnfrsf19, Hdac2, Msh3, Mark3, Ctsc, H2-T23, Fshr, Igfbp3, Adh5, Syce1, Afteq1, Uros, Fktn, Cdc25a, Lpin1, Nr3c2,
Ghrhr, Gys2, Hbb-b1, Ptpn1, Apoe, Cyld, Stk3, Cd8b1, Cacna2d2, Apln, Mb, Kcp, As3mt, Ces1e, Apoa1, Adrb2, Mir145a, Cacna1a, Acaca, Plec, Atp7a, Ptgs2, Gabrg2, Rac1, Hba-a1,
Nmur2, Aldh5a1, Fgf10, Itprid2, Xrcc5, Aplnr, Kcna3, Tymp, Adh1, Myh6, Foxq1, Plast1a, Pgr, SKC6, Me1, Myoz1, Sod2, Ptger2, Dicer1, Kiss1r, Tilss1, Paxip1, Tpi1, Dnm1l, Enpp1,
Lasp1, Cyp3a13, Pacs2, Salpa3, Glud1, Vgf, Cbl, Lig1, Salpa1, Slc25a19, Ghrl
